ZNF71 (zinc finger protein 71)
Homo sapiens, ChEA3, GTEx co-expression library

Content: the 300 genes whose expression follows the factor's most closely across GTEx samples

Co-expressed genes (300):
ZNF174, ZSCAN21, THAP11, TTF1, MAP3K20, MAF1, JPH2, ZNF322, CCDC127, ZNF407, DIP2C, WDCP, MSRB3, VCL, MTFMT, MBNL1-AS1, ZNF501, SRF, KBTBD4, THAP1, ZNF70, ZSCAN20, ZNF747, OPN1SW, ZC3H10,
DNAJB5, ZNF17, CCDC107, FOXJ2, PDCL3, TAF3, UBXN2A, SERF1A, NEXN, PURA, RNASEH1, SVIL, PCGF6, VPS72, SLC7A6OS, FAM20B, POPDC1, HACD1, KCNQ4, DDX19A, ZNF48, SYNPO2, MEF2D, TMBIM6, SPEG,
BRF2, TIGD7, SORBS1, CDPF1, MOB2, DAPK3, KATNAL1, ICE1, GRAMD1C, SPIN2B, CEP89, TIMM22, RAP1A, ZNF639, BCL7B, PRDM11, TRIM32, INTS12, PALLD, PRKRA, ZNF354C, ZNF649, RPTOR, LSM1, RDH14,
ZNF35, PRIMPOL, ZNF623, MITF, EHBP1L1, PPP1R12B, PDZRN3, CTF1, ZEB1, WBP4, LYSMD1, BECN1, TYW2, HCG11, ZNF527, AMOTL1, SGCB, ZNF777, FOXN3, MBD5, ZNF879, SZRD1, ZNF865, HMGN3-AS1, NR1H2,
KANK2, ENTREP3, TPM2, ANKRD27, SYNC, BAG2, HIKESHI, ALKBH1, TMEM41B, ZNF526, ANO6, FHL1, ARMC8, TAF5L, KIAA1143, ZNF134, ZNF778, HSPB8, TLN1, CASP8AP2, KIF13A, DPF2, MCPH1, ZNF383, SYDE1,
CBLL1, NDUFAF2, SNX15, FBXO30, CFL2, MARVELD2, MBNL1, MRPL10, ACTN1, TGFB1I1, MED27, SEC23A, MTRF1L, NIBAN1, CNDP2, INPP5A, TBC1D1, SLMAP, TPM1, KPNA4, PCDHGA6, CSPG4, TRMT61B, PPP1R12A, RAB23,
FERMT2, COQ4, THOC5, AP4E1, F11R, MMGT1, VEZF1, KCNMB1, CDC5L, LMOD1, HMGN4, EPM2A, DMPK, SLX9, MEMO1, MYH11, ADARB1, CORO1C, LSR, CZIB, ZNF362, EEF1AKMT1, BRD3, CHRAC1, NSMCE2,
ZBTB45, PHF20, ITGA7, TIMM44, CSDE1, FYCO1, ACTR1A, ZNF142, LPP, MYO6, TSTD3P, ZNF287, C11orf68, IGSF9B, RAB3GAP1, TNS1, PITPNB, CDC73, FILIP1, RBM47, UBE3C, AAR2, ZXDA, GIN1, ZNF79,
MYL9, ALKBH8, SSPN, DPH3, KPNA6, TTC33, USP39, CACNA1C, ILK, DES, PCDHGB3, SACS, ACOT9, CCDC102A, CDC42EP3, SGCA, ZNF699, CHCHD4, KCNMA1, CALD1, ZCCHC4, DNAJB6, SLC2A4, AVEN, IPO7,
TOR1AIP1, ZNF584, RWDD1, WWC1, PRUNE2, ZNF420, VPS37A, MRGPRF, ARHGAP10, ZNF668, TRAF4, RAP2C-AS1, TTLL11, CHURC1, ZNF283, MAP7D1, PCDHGA5, NKIRAS2, TIMM23B, SETD7, ZNF84, STAG1, ZNF34, PDAP1, SNAPIN,
LLGL2, CCDC69, ALDH1B1, MAP3K13, SMTN, CAPZA2, CDYL, RASSF3, SYNM, PDLIM3, PGM5, LRCH3, ZNF155, ZNF567-DT, RNF216-IT1, OSTM1, PDLIM7, PARVA, DUSP3, SSR4P1, THAP3, RNF41, SAP30L, PRXL2C, MYOCD,
TRAPPC2B, RRP8, NFIC, MTCP1, UPF2, ABCB10, UBOX5, ARRDC1, PRCC, WDR70, ZNF343, TMOD1, FBXL22, GYG1, SPOP, E2F6, RPAP3, CRTC3, PIK3CA, ABRAXAS2, WDR44, SRR, DET1, POLR1F, HOOK1
